Bleeding diathesis due to glycoprotein VI deficiency
Homo sapiens, Orphanet rare diseases and associated genes

Identifier: ORPHA:98885
Parent terms: is a Bleeding diathesis due to a collagen receptor defect

Associated genes (1):
- GP6 (glycoprotein VI platelet): disease-causing germline mutation(s) (loss of function), PMID:19549989 PMID:19552682
